# positive regulation of neuron projection development (GO:0010976)

Organism: Rattus norvegicus
Source: miEAA, GO Annotations mature

microRNAs (1):
rno-miR-200c-3p
